spermatogenic failure 102
Danio rerio, Alliance of Genome Resources disease annotations

A spermatogenic failure characterized by male infertility due to oligoasthenoteratozoospermia with sperm in reduced concentration that are immotile due to multiple morphologic abnormalities of the flagella, including absent, short, coiled, and irregular-caliber flagella that has material basis in homozygous mutation in the CFAP206 gene on chromosome 6q15.

Identifier: DOID:0070731
Synonyms: SPGF102
Parent terms: is a autosomal recessive disease; is a spermatogenic failure
Evidence codes: IEA electronic annotation

Associated genes (1):
- cfap206 (cilia and flagella associated protein 206): implicated via orthology, IEA based on CFAP206 (Hsa)
